# SW948_LARGE_INTESTINE

Organism: Homo sapiens
Source: Harmonizome dataset CCLE Cell Line Proteomics
Set type: cell line
Association: gene-cell line associations by differential expression of genes across cell lines
Measurement: protein expression by mass spectrometry

Colon Adenocarcinoma cell line (Cancer Cell Line Encyclopedia)

Genes (297):
GRAMD4, LCN2, NEFH, EIF2AK2, HSD11B2, P2RX4, ROS1, SPRY2, DCAF8, TSPAN13, FSD1L, VSIG10, MTERF1, ADPRH, NAT14, ECE1, NUCLEOLIN, ST3GAL4, ELK1, USP38, MID1, NUMBL, CARMIL2, STN1, DESI1,
RFC2, TBC1D13, PLSCR3, PEX16, SPAG1, SECISBP2, HYCC2, MTA1, SCARB1, SH3KBP1, SH3PXD2A, FSD1, LARP1B, ANXA11, TRIB3, TSC22D3, KRT6B, YIF1B, IFT52, PSMA3, FURIN, CCDC47, MRPL39, CASP8AP2, LAMA1,
KLC3, LYSMD2, CD82, VKORC1, NCKAP5L, PPP1R16A, HTATSF1, HSD17B2, OBSL1, MAP7D1, P3H3, INTS4, IGFBP2, IDH3B, HNRNPH1, XRCC3, TMEM185B, RMDN2, U2AF2, CRIP2, PLA2G15, BICD1, RRP1, WWTR1, NECTIN1,
MTHFSD, RNF41, PMF1, PROX1, PHF23, HSP90B1, ZBTB10, TMCC2, MAP7D2, MRPS22, AFG2A, CORO1B, ULBP3, ZC3H7A, MEST, INA, NAV2, VIM, LIN28B, HSCB, CAPG, RAB3GAP1, VANGL1, ARNT, PLIN4,
HAUS8, KDELR3, KCTD9, FSTL3, DNAAF5, CDC42EP3, DAAM1, RTCA, MX2, SACK1D, AMOT, TMEM102, DCUN1D4, MALT1, TRPM7, TENM2, MT1G, RCC1, PDLIM7, MTSS1, AGFG2, WDFY2, RNF168, TOP2B, SEL1L3,
RBBP7, POLR2I, RAB43, R3HDM2, ADAT1, TOMM20, BCKDHA, DNMT1, RAD51, TRIM9, MED9, LIN52, ZHX2, EIF2B3, SAAL1, CTSK, MALSU1, TRAPPC2L, CEP162, MRE11, PEG10, CBLL1, NUP107, PRR14, NDUFS3,
RNF149, PPRC1, CLCN5, ASRGL1, ZCCHC24, RAB6B, ZSWIM9, SNX9, SCN11A, USP1, CBR3, SPATS2L, ILF3, B3GNT3, RPS24, G3BP2, GULP1, PDCD6, ISG15, AHCYL1, CENPI, RPS6KA5, B4GALNT1, INTS9, CEP41,
APOBEC3D, DCBLD2, FOXRED2, UBE4A, MIPEP, PPM1A, NDUFV3, DYNC1I2, TXNRD3, OLA1, PSMA2, RAB3IL1, FASTKD3, CBFA2T2, LRMDA, CHML, JPH2, HSPBAP1, BCAR3, ICE1, YWHAB, NLE1, SRP54, POT1, TLN1,
POLR3F, EPHA1, SOX4, SMARCAD1, UVRAG, FNDC3A, UBE2B, GCC2, TOMM40L, CYC1, FOXP1, TBL1X, TCOF1, EFR3A, SLC25A3, KBTBD2, RPP25L, WDR5, IRF6, FKBP3, TRUB2, VCAN, SSR3, NPTXR, PLTP,
DMXL2, PCBP4, RBBP4, ZC3H12C, PTPRB, BASP1, GTF3C6, SUMF2, NELL2, RPN2, SAR1B, PYROXD1, AGO1, WTAP, PIP5K1A, PTRH2, HBG1, EIF2B4, CTSB, IDE, ALDH16A1, CLEC11A, ALG13, TUBB2A, POSTN,
KHSRP, CMPK1, APOBR, RHBDF1, GORASP2, TASOR2, GSTP1, DCBLD1, ZNF446, SPECC1, ATP2A3, PARG, RANBP9, ZNF746, PUF60, LRP8, SACS, DHX36, GGH, SASH3, STEAP2, E2F3, OFD1, MTHFD2, ANKRD52,
MOCS2, MPHOSPH6, IARS1, NCKIPSD, TMED3, ZFYVE19, TRMT1, AARSD1, TYR, MYD88, PRKD1, WDR87, RAP1GDS1, UBIAD1, PLEKHA5, ZBTB2, SNX29, ABI1, RHOT2, CETN3, GAB1, PIEZO1

Link: https://depmap.org/portal/cell_line/SW948_LARGE_INTESTINE
